# GOBP_PEPTIDYL_SERINE_AUTOPHOSPHORYLATION

Organism: Mus musculus
Source: MSigDB 2026.2.Mm, GO biological process

peptidyl-serine autophosphorylation

Members (6):
- Atm (ataxia telangiectasia mutated)
- Map2k2 (mitogen-activated protein kinase kinase 2)
- Pikfyve (phosphoinositide kinase, FYVE type zinc finger containing)
- Prkca (protein kinase C, alpha)
- Prkg2 (protein kinase, cGMP-dependent, type II)
- Ripk1 (receptor (TNFRSF)-interacting serine-threonine kinase 1)

Exact source: GO:0036289
